Organism: Saccharomyces cerevisiae S288C
Source: Alliance of Genome Resources disease annotations
Evidence codes: IEA electronic annotation

Associated genes (2):
- RAD1 (ssDNA endodeoxyribonuclease RAD1): implicated via orthology, IEA based on ERCC4 (Hsa)
- RAD26 (DNA-dependent ATPase RAD26): implicated via orthology, IEA based on ERCC6 (Hsa)

Disease: polyneuropathy due to drug
Identifier: DOID:14184
Parent terms: is a inflammatory and toxic neuropathy
